# Toll Like Receptor signaling

Organism: Mus musculus
Source: miEAA, miRPathDB WikiPathways mature

microRNAs (5):
mmu-miR-146a-3p, mmu-miR-146a-5p, mmu-miR-155-5p, mmu-miR-1897-3p, mmu-miR-5128
